increased body temperature
Rattus norvegicus, Rat Genome Database, Mammalian Phenotype annotations

greater than the level of heat natural to a living being

Identifier: MP:0005533
Parent terms: is a abnormal body temperature

Genes whose perturbation gives this phenotype (1):
- Ednrb (endothelin receptor type B): PMID:16123229
